Organism: Homo sapiens
Source: Harmonizome
Statements describing functions of genes distilled from biomedical publications

## vasculitides
Genes: HMGB1, MEFV, MPO, TLR9

## xefn14
Genes: TNFRSF12A, TNFSF12

## pexophagy
The process in which peroxisomes are delivered to the vacuole and degraded in response to changing nutrient conditions. (Gene Ontology, GO_0030242)
Genes: NBR1, PEX5

## ep400
E1A binding protein p400.  (NCBI Entrez Gene Database, 57634)
Genes: CCR2, CXCR2, EP400

## pval27ile
Genes: GJB2, GJB6

## ddy
Genes: TGFBR1, TGFBR2

## cyp11b2b1
Genes: CYP11B1, CYP11B2

## myt1l
myelin transcription factor 1-like.  (NCBI Entrez Gene Database, 23040)
Genes: MYT1L, PXDN, RBFOX1, SNTG2

## adrenoreceptors
Genes: ADRB1, ADRB2

## eds
Genes: CHST14, COL5A1, COL5A2, ESR1, TNXB

## nonneurotransmitter
Genes: ADRB2, APP

## antifibrinolytic
Genes: CPB2, F13A1, SERPINE1, SERPINF2

## oip5
Opa interacting protein 5.  (NCBI Entrez Gene Database, 11339)
Genes: AURKC, OIP5, PIWIL2, TAF7L

## acidosisinduced
Genes: ATP6V1A, CREB1, PRKACA, RAB11B, RAB11FIP5

## zbtb10
zinc finger and BTB domain containing 10.  (NCBI Entrez Gene Database, 65986)
Genes: ESR1, MIR27A, ZBTB10

## stard3
Genes: MIEN1, PGAP3, STAR, STARD3, STARD3NL, VAPA

## dysferlinopathy
Genes: DYSF, SMPD1, THBS1

## inertia
Genes: FAAH, SMTN

## rab31
RAB31, member RAS oncogene family. Small GTP-binding proteins of the RAB family, such as RAB31, play essential roles in vesicle and granule targeting (Bao et al., 2002 [PubMed 11784320]).[supplied by OMIM, Jul 2009] (NCBI Entrez Gene Database, 11031)
Genes: M6PR, MUC1, PLAUR, RAB31, RIN3

## golgispecific
Genes: EPB41L3, GBF1

## rs113420705
Genes: CASP3, ITPKC

## argipressin
Genes: AVP, ENTPD1, OXT

## dbf4
DBF4 zinc finger.  (NCBI Entrez Gene Database, 10926)
Genes: ALB, ATM, ATR, CDC5L, DBF4, DBF4B

## ddei
Genes: CYP2E1, SLC6A3, SNAP25, STX1A

## chibby
Genes: CBY1, CLU, NBPF1

## tpk1
thiamin pyrophosphokinase 1. This gene encodes a protein, that exists as a homodimer, which catalyzes the conversion of thiamine to thiamine pyrophosphate. Alternate transcriptional splice variants, encoding different isoforms, have been characterized. [provided by RefSeq, Jul 2008] (NCBI Entrez Gene Database, 27010)
Genes: SLC19A2, SLC25A19, TPK1

## p390p4l
Genes: ATRX, PQBP1, SLC6A8

## chrac1
chromatin accessibility complex 1. CHRAC1 is a histone-fold protein that interacts with other histone-fold proteins to bind DNA in a sequence-independent manner. These histone-fold protein dimers combine within larger enzymatic complexes for DNA transcription, replication, and packaging.[supplied by OMIM, Apr 2004] (NCBI Entrez Gene Database, 54108)
Genes: CHRAC1, EIF3H, RAD21, TANC2

## kdm6b
lysine (K)-specific demethylase 6B.  (NCBI Entrez Gene Database, 23135)
Genes: KDM4B, KDM6B

## nlrx1
NLR family member X1. The protein encoded by this gene is a member of the NLR family and localizes to the outer mitochondrial membrane. The encoded protein is a regulator of mitochondrial antivirus responses. Three transcript variants encoding the same protein have been found for this gene. [provided by RefSeq, Aug 2013] (NCBI Entrez Gene Database, 79671)
Genes: MAPK8, NFKB1, NLRC3, NLRX1, TUFM


Collection: GeneRIF Biological Term Annotations
